NEUROG2
Homo sapiens, Harmonizome dataset Pathway Commons Protein-Protein Interactions

neurogenin 2. This gene encodes a neural-specific basic helix-loop-helix (bHLH) transcription factor that can specify a neuronal fate on ectodermal cells and is expressed in neural progenitor cells within the developing central and peripheral nervous systems. The protein product of this gene also plays a role in the differentiation and survival of midbrain dopaminergic neurons. [provided by RefSeq, Apr 2012] (NCBI Entrez Gene Database, 63973)

Link: http://www.ncbi.nlm.nih.gov/gene/63973
Set type: interacting protein
Association: protein-protein associations from low-throughput or high-throughput protein-protein interaction data
Measurement: association by data aggregation

Genes (2):
ASCL1, SMARCA4
